GO term: regulation of fat cell apoptotic process
Species: Bos taurus
Database: Gene Ontology annotations
Description: Any process that modulates the frequency, rate or extent of fat cell apoptotic process.
Identifier: GO:1904649
Synonyms: regulation of adipocyte apoptotic process; regulation of adipose cell apoptotic process
Parent terms: is a regulation of apoptotic process
Regulates: regulates fat cell apoptotic process
Aspect: biological process
Evidence codes: ISS sequence or structural similarity

Genes annotated directly (1):
- SPTLC1 (serine palmitoyltransferase long chain base subunit 1): involved in, ISS
